# maltotetraose

Organism: Homo sapiens
Source: DSigDB
Evidence: text mining of abstracts

Genes named with it (21):
- TLR2 (toll like receptor 2): PMID 21400494, 21839857, 21424514, 21059767, 21059767, 23382985
- CNC2 (Carney complex type 2, multiple neoplasia and lentiginosis): PMID 22691582, 21347232, 20638410, 24008017, 20888856, 22037539
- SFTPD (surfactant protein D): PMID 24120837, 23390139, 23390139, 20591072, 20601494, 20601494
- IL10 (interleukin 10): PMID 21595685, 22771966, 21984710, 22331432, 22331432, 21454863
- ACSBG2 (acyl-CoA synthetase bubblegum family member 2): PMID 23475217, 22207010, 19939494, 23160005, 19672781, 21595685
- IL6 (interleukin 6): PMID 23101887, 20705112, 20533408, 23803194, 20457757, 23137964
- NELFCD (negative elongation factor complex member C/D): PMID 20072881, 20228201, 22835427, 23746951, 20802824, 21219976
- EFEMP2 (EGF-like fibulin extracellular matrix protein 2): PMID 20624168, 22323042, 20579738, 22833166, 21035191, 21294904
- ZC4H2 (zinc finger C4H2-type containing): PMID 22690841, 22068455, 21195771, 21454863, 21622880
- TNF (tumor necrosis factor): PMID 23964551, 22993407, 22114559, 20533408, 21984710, 21454863
- ESR2 (estrogen receptor 2): PMID 20380743, 24011469, 20482553, 20050702, 20541570, 20533408
- IRF6 (interferon regulatory factor 6): PMID 22691582, 24454822, 21347232, 21839857, 20638410, 24056103
- PYGB (glycogen phosphorylase B): PMID 24217874, 20096828, 24043624, 21539815, 22265379, 23954514
- ADRA1A (adrenoceptor alpha 1A): PMID 20586114, 20215111, 20118231, 19920089, 23382985
- CLEC4M (C-type lectin domain family 4 member M): PMID 22340967, 22595457, 21452926, 24623090, 21191006
- EMCN (endomucin): PMID 24214532, 22340967, 20487276, 21825065, 21191006, 22718032
- TLR4 (toll like receptor 4): PMID 21934014, 21839857, 21984710, 22918682, 21622880, 23382985
- CD209 (CD209 molecule): PMID 21076980, 24764143, 22700724, 21562123, 21562123, 21962992
- MANBA (mannosidase beta): PMID 24217874, 21632240, 23009928, 24390577, 24011469, 24612277
- OPTN (optineurin): PMID 21254968, 20533408, 22771966, 23137964, 23137964, 21622880
- CD4 (CD4 molecule): PMID 21560020, 22761827, 22132194, 24305086, 22328069
